Organism: Gallus gallus
Source: Gene Ontology annotations
Aspect: molecular function
Evidence codes: IBA biological aspect of ancestor; IEA electronic annotation

Genes annotated directly (2):
- PCYT1A: enables, IEA
- PCYT1B: enables, IEA; IBA

GO term: choline-phosphate cytidylyltransferase activity
Catalysis of the reaction: CTP + choline phosphate = diphosphate + CDP-choline.
Identifier: GO:0004105
Synonyms: CTP:choline-phosphate cytidylyltransferase activity
Parent terms: is a cytidylyltransferase activity
